Organism: Mus musculus
Source: miEAA, miRPathDB GO Biological process mature

microRNAs (6):
mmu-miR-1960, mmu-miR-148b-3p, mmu-miR-509-5p, mmu-miR-148a-3p, mmu-miR-378a-3p, mmu-miR-152-3p

microRNA set: negative regulation of immune response
